# GOMF_ENDONUCLEASE_ACTIVITY

Organism: Mus musculus
Source: MSigDB 2026.2.Mm, GO molecular function

endonuclease activity

Members (132):
Ago2, Ago3, Ago4, Alkbh1, Ankle1, Ankzf1, Apex1, Apex2, Aplf, Aste1, Bivm, Cpsf3, Dbr1, Dclre1c, Dffb, Dicer1, Dis3, Dna2, Dnase1, Dnase1l1, Dnase1l2, Dnase1l3, Dnase2a, Dnase2b, Drosha,
Ear14, Elac1, Elac2, Eme1, Eme2, Endog, Endou, Endov, Ercc1, Ercc4, Ercc5, Ern1, Ern2, Exo1, Exog, Fan1, Fastkd5, Fen1, Gen1, Hmga1, Hmga2, Ints11, Khnyn, Lactb2, Las1l,
Mblac1, Mgme1, Mlh1, Mre11a, Mrpl44, Mus81, N4bp2, Neil1, Neil2, Neil3, Nme1, Nob1, Nthl1, Nudt12, Nudt16, Nudt16l2, Nynrin, Ogg1, Piwil1, Piwil2, Pld6, Pms2, Polb, Pop1, Pop4,
Pop5, Pop7, Ppp1r8, Prorp, Ptbp1, Rad50, Rad51c, Rag1, Rbbp8, Rcl1, Rexo4, Rida, Rmrp, Rnase1, Rnase2b, Rnaseh1, Rnaseh2a, Rnasek, Rnaset2a, Rnaset2b, Rpp14, Rpp21, Rpp25, Rpp30, Rpp38,
Rpp40, Rpph1, Rprl2, Rprl3, Rps3, Setmar, Slfn14, Slfn8, Slfn9, Slx1b, Smg6, Snd1, Spo11, Swt1, Tatdn1, Tatdn3, Tdp2, Tsen2, Tsen34, Tsnax, Uchl3, Xrcc1, Xrcc3, Xrcc4, Xrcc5,
Xrcc6, Ybey, Zc3h12a, Zc3h12b, Zc3h12c, Zc3h12d, Zranb3

Exact source: GO:0004519
